Set: hsa-miR-4707-3p
Species: Homo sapiens
Database: Harmonizome dataset TargetScan Predicted Conserved microRNA Targets
Link: http://www.targetscan.org/cgi-bin/targetscan/vert_70/targetscan.cgi?mirg=hsa-miR-4707-3p
Set type: microRNA
Association: target gene-microRNA associations predicted using conserved miRNA seed sequences
Measurement: association by computational motif search

Genes (30):
- NCKAP1L (NCK associated protein 1 like)
- OSR1 (odd-skipped related transcription factor 1)
- NCDN (neurochondrin)
- GRIN1 (glutamate ionotropic receptor NMDA type subunit 1)
- DPF1 (double PHD fingers 1)
- IGSF9B (immunoglobulin superfamily member 9B)
- SYVN1 (synoviolin 1)
- IER5L (immediate early response 5 like)
- AGAP2 (ArfGAP with GTPase domain, ankyrin repeat and PH domain 2)
- ANTXR2 (ANTXR cell adhesion molecule 2)
- MATN4 (matrilin 4)
- HPN (hepsin)
- TAL1 (TAL bHLH transcription factor 1, erythroid differentiation factor)
- EYA3 (EYA transcriptional coactivator and phosphatase 3)
- NFYA (nuclear transcription factor Y subunit alpha)
- SHOX2 (SHOX homeobox 2)
- STAC2 (SH3 and cysteine rich domain 2)
- AGAP3 (ArfGAP with GTPase domain, ankyrin repeat and PH domain 3)
- ARPC4 (actin related protein 2/3 complex subunit 4)
- ST3GAL2 (ST3 beta-galactoside alpha-2,3-sialyltransferase 2)
- TSGA13 (testis specific 13)
- CEBPB (CCAAT enhancer binding protein beta)
- CALN1 (calneuron 1)
- PLEKHG5 (pleckstrin homology and RhoGEF domain containing G5)
- SAMD4B (sterile alpha motif domain containing 4B)
- NECTIN4 (nectin cell adhesion molecule 4)
- SEMA6C (semaphorin 6C)
- CYB561D1 (cytochrome b561 family member D1)
- ZBTB7B (zinc finger and BTB domain containing 7B)
- NFIX (nuclear factor I X)
